Organism: Homo sapiens
Source: ChEA3 tissue library, hematopoietic
Content: genes co-expressed with the factor in samples of this tissue

Co-expressed genes (300):
R3HDM2P2, RP4-775C13.3, CCND3P2, OR10AK1P, SPTSSB, RBMY2WP, RBMY1KP, CLCA1, SST, RP11-134L4.2, CEACAMP2, CYP2C44, RP11-292K15.1, GZMOP, CD2, OR10U1P, MTHFD2P2, KIR2DS3, OR1L3, PI16, COX6A2, TRDC, CXCR3, KLRF1, SSX14P,
AC009237.16, RP11-506K19.2, RP11-25L5.2, E2F4, KLRC1, OR9R1P, AC004129.7, RFPL4AP3, RP11-560A7.1, GNLY, DNM1P30, IGHVII-67-1, VN1R74P, AC092566.1, XCL1, RP11-453D21.1, RNASEH2CP1, HOMER2P1, RP11-81A1.8, TRDJ4, PCSK5, IGHVII-15-1, GZMK, TRAJ53, GSTA6P,
SH2D1B, USP9YP32, USP9YP7, OR1A1, KLRK1, CCDC178, CD7, IGLJ7, DPH3P2, C4BPAP2, IL2RB, CTSW, RANP9, RP11-225B17.1, RP11-72M10.2, ZAP70, RPEP1, MTATP6P24, IGKV3D-34, SAMD3, MED28P5, RP1-197J16.1, RP11-143N13.3, RP4-785J1.1, CH17-223I5.10,
RP11-107P7.1, ELOCP24, AC010141.6, SELL, MTND6P10, FTH1P22, RP11-280K24.6, RBMY2UP, AL022344.2, NXPE2P1, MTND6P33, CYP3A52P, RP11-603B13.1, IL10RA, RPS26P5, RP11-373N24.2, XCL2, MTND4P23, MRPS33P3, GLRA4, ARL2BPP7, CDHR1, AL121578.5, KLRD1, IL18RAP,
RPS23P4, XGY1, OR51V1, OR4K17, MTCO2P1, IGKV2-36, ISCA1P4, CD3E, RP11-1167A19.6, MTCYBP1, DOK7, IL2RG, IGHV3-36, MARK2P14, DPP4, RP13-644M16.5, RP1-207H1.2, MYL12A, RP11-172C16.4, CMC1, CTD-2272G21.1, MTND5P25, TNFRSF18, CTC-432M15.3, RP11-434D2.9,
EOMES, XXBAC-B476C20.10, TREML3P, RP11-179A10.3, STK31, TXK, OR2T1, CD247, MTND5P41, IFITM1, RHCE, ZNF831, TBC1D10C, CTD-2127O16.2, CNN2P12, GSTA2, RP11-392O18.2, YJEFN3, SH2D1A, GS1-259H13.13, RP11-344L13.1, RP4-738P11.4, PACSIN1, PRSS33, RP4-742C19.12,
RP11-434C1.6, RP11-654C22.1, CTC-258N23.3, RP11-429P7.1, PRF1, MTCO3P40, MTATP6P31, XG, SELENBP1, AC000362.1, TC2N, CCDC85A, SEPTIN1, CYP4A27P, RP11-170L3.6, KLRB1, RP11-277P12.6, PDZK1IP1, TPST2, RPL22P5, GATA3, RP6-149D17.1, RP11-459D22.1, CR2, OR4D2,
CA3, RP11-1J4.1, RP13-93L13.1, AC007322.7, CALM1, RP11-60C6.3, RP11-1217F2.20, ASXL3, FABP12P1, SLC2A11, RP11-494I9.1, BMP6P1, KIR2DL4, TRAJ7, PTPRCAP, FRG2GP, RP11-107P7.2, HNRNPA1P70, UBB, KRTAP2-5P, RP3-388M5.8, MZT1P2, Z69890.1, FCER1G, GIMAP4,
TBXT, RP3-384D21.2, GRXCR2, AC026150.6, GYPB, SFRP2, OR1B1, RP11-1E11.2, OR7E8P, SGSM3, OR4P4, RP11-345E19.2, HMGB3P32, IGLVV-58, RP11-18O11.1, AK4P2, TENM1, PVRIG, HOPX, XXBAC-B33L19.10, DOC2GP, MCUB, RP4-738P11.3, UCP2, MTATP6P4,
FAM236A, COL10A1, CTC-479C5.6, AHSP, SERPINA11, LL22NC03-24A12.9, RP11-361A23.3, RP11-740N7.3, SIRPG, IGLV3-30, TRGC1, TRGV7, CTSE, RP11-174E22.2, TSPO2, CIMAP1A, IL22, FGF7P1, RORA, PTGDR, KRT86, OR6U2P, MTATP6P14, TRAF3IP3, KRT37,
IGHV3-13, SRSF5, FGD3, TAF9P3, RP11-97I14.1, TRDV2, IGHV3-37, MMP23A, ABCG2, ARHGAP9, SLAMF6P1, KLRC3, TCF7, TCP11L2, PRDX2, AC087499.5, ALAS2, ZIC3, AIMP1P1, SLC4A10, ACAP1, CTD-2011G17.1, OR7G1, AC011513.3, PSTPIP1,
RP11-212D19.5, TXNIP, BTNL10P, ELOVL1, DRD5, PRSS3P4, HBD, HEMGN, SLCO2A1, RP11-1217F2.18, MUC6, MBP, RFESD, MTND3P3, DDIT4, MTND6P17, TRAJ30, EIF1AY, TRDJ2, PAXX, HMBS, IER2, MTRNR2L5, CBLN2, ZNRF4

Transcription factor: SRY (sex determining region Y)
